diaphragm contraction
Macaca mulatta, Gene Ontology annotations

A process in which force is generated within involuntary skeletal muscle tissue, resulting in a change in muscle geometry. This process occurs in the diaphragm. Force generation involves a chemo-mechanical energy conversion step that is carried out by the actin/myosin complex activity, which generates force through ATP hydrolysis. The diaphragm is a striated muscle that is necessary for the process of respiratory gaseous exchange.

Identifier: GO:0002086
Parent terms: is a involuntary skeletal muscle contraction; is a respiratory system process
Aspect: biological process
Evidence codes: IEA electronic annotation

Genes annotated directly (1):
- GAA (alpha glucosidase): involved in, IEA
